Disease: Disease due to Parvoviridae
Species: Homo sapiens
Database: DisGeNET, all sources
UMLS: C0276275
Class: Disease or Syndrome

Score below 0.1, mostly text-mined (70):
PTPN11 IVNS1ABP CRK MAPK14 MAPK1 AIMP2 GRAP2 AHSA1 RNF19A POLDIP2 CD48 COX8A IL2 CCL7 TFRC TP53 FAS ATM ATR CAV1 CAV2 CD86 CTLA4 FOXM1 H2AX
HHEX HLA-DRB1 IFN1@ IFNA1 IFNA2 IFNA13 IFNA17 IFNAR1 IFNG LGALS3 SMAD4 MCM3 PCNA PLA2G1B PML RAF1 RELA RNASE3 S100A12 SAT1 CCL2 SMN1 STAT1 SYT1 TGFB1
TYK2 VEGFA YWHAZ LZTR1 USP9X TMEM11 COPB2 R3HCC1L NCKIPSD TLR9 AHI1 TSPYL2 GOLPH3 GORASP1 WNK1 ZG16B PDIK1L PLB1 SPINK6 LINC02303
